Gene list: Ubiquitin E3 ligase (CSN1, CSN8, HRT1, SKP1, SKP2, CUL1, CUL2, CUL3)
Species: Homo sapiens
Database: Harmonizome dataset CORUM Protein Complexes
Link: http://mips.helmholtz-muenchen.de/genre/proj/corum/complexdetails.html?id=2715
Set type: protein complex
Association: protein-protein complex associations from curated complexes
Measurement: association by literature curation

Genes (8):
- COPS8 (COP9 signalosome subunit 8)
- CUL1 (cullin 1)
- CUL2 (cullin 2)
- CUL3 (cullin 3)
- GPS1 (G protein pathway suppressor 1)
- RBX1 (ring-box 1)
- SKP1 (S-phase kinase associated protein 1)
- SKP2 (S-phase kinase associated protein 2)
